# acetylesterase activity

Organism: Caenorhabditis elegans
Source: Gene Ontology annotations
Aspect: molecular function
Evidence codes: IBA biological aspect of ancestor

Catalysis of the reaction: an acetic ester + H2O = an alcohol + acetate.

Genes annotated directly (2):
- abhd-3.1 (AB hydrolase-1 domain-containing protein): enables, IBA
- abhd-3.2 (AB hydrolase-1 domain-containing protein;Protein abhd-3.2): enables, IBA

Identifier: GO:0008126
Parent terms: is a short-chain carboxylesterase activity
